# petal vascular tissue pattern formation

Organism: Arabidopsis thaliana
Source: Gene Ontology annotations
Aspect: biological process
Evidence codes: IMP mutant phenotype

Vascular tissue pattern formation as it occurs in the petal of vascular plants.

Genes annotated directly (1):
- NUC-L1 (nucleolin like 1): acts upstream of or within, IMP PMID:17369435

Identifier: GO:0080056
Parent terms: is a xylem and phloem pattern formation
